Organism: Homo sapiens
Source: DSigDB
Evidence: kinase inhibitor profiling, Roche panel

Targets (6):
- ALK (ALK receptor tyrosine kinase): Ki 1.25893 nM
- FER (FER tyrosine kinase): Ki 1.58489 nM
- IGF1R (insulin like growth factor 1 receptor): Ki 1.99526 nM
- LRRK2 (leucine rich repeat kinase 2): Ki 7.94328 nM
- LTK (leukocyte receptor tyrosine kinase): Ki 1.58489 nM
- ROS1 (ROS proto-oncogene 1, receptor tyrosine kinase): Ki 2.51189 nM

Compound: Kinome_1286
